Organism: Canis lupus familiaris
Source: Gene Ontology annotations
Aspect: molecular function
Evidence codes: IEA electronic annotation; ISS sequence or structural similarity

Genes annotated directly (1):
- RPS3 (ribosomal protein S3): enables, IEA; ISS

Genes annotated directly: enables, IEA (8):
NEIL3, XRCC6, POLB, NEIL2, NTHL1, XRCC5, OGG1, ALKBH1

GO term: class I DNA-(apurinic or apyrimidinic site) endonuclease activity
Catalysis of the cleavage of an AP site 3' of the baseless site by a beta-lyase mechanism, leaving an unsaturated aldehyde, termed a 3'-(4-hydroxy-5-phospho-2-pentenal) residue, and a 5'-phosphate.
Identifier: GO:0140078
Synonyms: AP site-DNA 5'-phosphomonoester-lyase activity; class I DNA-(apurinic or apyrimidinic site) lyase activity; DNA-(apurinic or apyrimidinic site) 5'-phosphomonoester-lyase activity; DNA-(apurinic or apyrimidinic site) lyase activity
Parent terms: is a DNA-(apurinic or apyrimidinic site) endonuclease activity; is a carbon-oxygen lyase activity
